PAX9 (paired box 9)
Homo sapiens, ChEA3 tissue library, lung

Content: genes co-expressed with the factor in samples of this tissue

Co-expressed genes (300):
FOXA1, SAPCD2, RCC2, GRIK3, LRP5, SPTBN2, PRPH, ZNF687, EPN3, BRMS1L, BAZ1A, PCDHB17P, CASR, ALK, BP-2171C21.6, ENSA, PAK6, KRT78, ILF2, SOX21, SLC39A1, SETDB1, TDRKH, ARHGEF19, VPS72,
JAG2, AC138647.1, SEMA4B, SRP54, PCDH8, MTA1, CHST1, BP-2171C21.5, PIP5K1A, BCR, TTC9, GRM8, BMF, TARS2, HOOK1, RBBP8NL, MRPL9, FRAS1, EDC3, CDC50B, PPFIA3, HECTD1, NKX1-2, AC012501.3, RIPK4,
SPINT1, AP000322.53, CH507-396I9.3, SNX6, PPFIA1, PSMB4, IGSF9, CDC42BPG, CCL1, SOX2, TCEAL5, MARK1, GRHL2, MEST, EEF1A2, ARHGAP5, CGN, AC005077.14, RHPN1, BSPRY, PI4KB, CYP1A1, CERS2, TP73, OAT,
ARHGEF16, PSMD4, DENND4B, RAI1, PRMT5, PRRC2B, SUPT16H, NECTIN1, TMEM132E, SCNN1A, TET3, HMGB3, FOXK2, TUFT1, ESRP1, CACNA1H, PAQR4, FLRT1, SCRIB, FEV, TRPC5, TRAF4, GRIN1, CACNG5, WDR90,
CTTN, CEP131, SEMA3F, NOP9, MB, GOLPH3L, HS6ST2, CUEDC1, FAM181A, ADGRL1, CKB, RECQL4, KRT4, S100A16, LTBP3, EVPL, LFNG, LYSMD1, PRKD1, GRK1, PRORP, TMPRSS4, WDR45B, MFSD6L, LINC03040,
TELO2, ZNF750, RALGAPA1, SACK1H, BCL9, CLSTN1, NLRP3P1, AKAP1, CBY2, MAP3K9, MST1R, MCIDAS, PLXNB2, JTB, SLC16A3, ARHGAP39, CNTNAP5, SORD, DLG3, ASCL1, UBE2O, SOWAHB, MPPED1, PRSS22, PCDH20,
RPRM, CRABP2, SMARCA4, SLC17A6, SNRNP200, DUS1L, MUC20P1, PROM2, ADAM15, SIX4, CDH24, PPP1R16A, RP11-496I2.7, TMEM179, GLB1L2, SLFN13, S100A13, LOC102724560, PLEKHA7, MAL2, TMEM63C, CANT1, PICK1, SHB, B3GNT3,
EPHA2, ILDR1, VAV2, ARHGEF4, BUB1B, RHBDL1, CHD4, CEP170B, LRRC45, DRC10, RP1-152L7.5, TRAF7, FBXO41, FADD, MBIP, HES1, MROH6, SDC1, DROSHA, S100A14, SLC25A21, EPB41L4B, GOLM1, SMARCD2, CELSR1,
ZSWIM5, ZNF512B, LMTK3, BPIFB2, CHD8, NUP210, PCDHB6, PNMA3, ZBTB7C, OVOL2, PARP1, WNK2, ST14, KDF1, FBRSL1, APH1A, RAD21, NUP188, OLFM1, H1-0, ZNF205, RUMY4, QSOX2, TGFA, TUBA1A,
CPSF1, EEF1G, IGFBP2, LSM14B, TUBA1B, PGLYRP4, CBX2, TUBB4B, MARK2, CYB561, DYNC2I2, SSTR5, NPBWR1, UBALD2, SNX27, PSMA6, TTLL12, JPT2, INTS1, GANAB, NKX2-8, NELFB, PRMT2IP, NUS1P2, IRF2BPL,
RP13-254B10.1, ACP6, KLF5, PLEKHG3, SPRR2F, FUT3, IRX4, SF3B4, RNF183, THSD7B, PRRC2A, GSE1, NCAPD3, GOLGA7B, RAB40C, ADCY1, SBK1, TJP3, GALNT7, FGF19, ZMIZ2, CEP72, CEP85, DVL1, TUBGCP3,
PKP3, CHRM4, DLG1, FOXO6, SLC37A4, LAMA5, KRT24, FAM163B, HDGF, OVOL1, PNN, LRRIQ4, CRTC2, ECI1, HOXC10, NHSL3, TNRC18, LMNB1, PGLYRP3, NUMA1, NRARP, EYA2, NKX2-1, NTN1, PYCR1
